Gene list: PMC6547541-13059 2019 1713 MOESM2 ESM.xlsx-Eig DN-Unnamed 17
Species: Homo sapiens
Database: Enrichr library Rummagene signatures
Study: PMC6547541
Set type: gene sets mined from supplementary tables of open-access papers
Resource: https://rummagene.com/

Labelled down (351):
AMBP, ARRB2, ASL, ATF3, ATP11A, ATP8B1, BAP1, BAZ1A, BBC3, BDH2, BDKRB1, C3, C4A, C4B, C4B_2, CA12, CA9, CAMK1D, CBLC, CC2D1A, CCDC68, CCDC69, CCN1, CCNE1, CCNO,
CD24, CDC42EP5, CDC6, CDH1, CDK9, CEBPA, CEBPD, CES2, CES3, CFB, CFI, CHAF1A, CHMP4C, CHRFAM7A, CHRNA7, CILK1, CLCF1, CPM, CREB3L1, CRY2, CTDSP1, CTNND1, CTSE, CXCL1, CXCL2,
CXCL3, CYBA, DAG1, DAZAP1, DDX11, DDX11L8, DDX12P, DECR2, DIAPH1, DLG3, DNMBP, DOCK5, DPP3, DUSP16, DUSP22, DUSP4, E2F1, E2F3, EDN1, EGFR, EHD4, EIF2AK3, EIF4G1, ENC1, ENTPD8,
EPHA1, EPHB4, EPN3, ERBB3, ESRP2, EXOSC5, EZH2, F2RL1, FA2H, FAM107B, FBP1, FBXO25, FDXR, FGFRL1, FOSL2, FOXC1, FZD5, GALNT6, GALNT7, GDF15, GFUS, GJB1, GNG2, GPC1, GPR160,
GPRC5A, GPRIN2, GPT, GSTA1, GSTA2, GSTA3, GSTA5, GULP1, GYS1, H1-0, H6PD, HAMP, HCFC1, HDAC11, HES6, HLA-DMA, HMGA1, HOMER3, HPD, HTR3A, IDE, IGSF9, IL15RA, IL17RE, IL1R2,
IL27RA, IQGAP2, IQSEC2, IRF5, ITGA6, ITGB6, ITPKA, ITPRID2, JUN, KANK2, KCNK15, KCNQ1, KIF1C, KLF4, KLF6, LAMP3, LARGE1, LGALS2, LGR4, LMO4, LNX2, LRG1, LRRK1, LRRN1, LSR,
LTF, LYN, LYPD6B, MAPK6, MARVELD3, MERTK, MET, METRNL, MGAT5, MGLL, MICA, MICALL1, MICB, MKNK1, MLEC, MMP14, MOCOS, MPST, MPV17L, MSRA, MTR, MUC1, MYBBP1A, MYO1C, NDOR1,
NEDD4, NEDD4L, NET1, NFATC1, NFE2L3, NFKB2, NGEF, NHSL3, NINJ1, NME1-NME2, NME2, NME2P1, NOL6, NPAS2, NR5A2, NRG4, OASL, OCLN, ODAM, OGFRL1, ONECUT1, ORAI1, OSBPL3, OSMR, OTC,
OTUD7B, OTX1, OVOL1, PACS1, PAQR7, PBLD, PDP1, PHETA1, PHYHD1, PIEZO1, PIP5K1B, PIWIL4, PLA2G10, PLA2G1B, PLBD1, PLEK2, PLEKHN1, PMEL, POLD1, POLD4, POLR2H, POU2AF1, PPARD, PPM1J, PPRC1,
PRDM16, PRKCSH, PROX1, PRR15, PRSS16, PSMB10, PSTPIP2, PTPN14, PTPRH, PYGL, RAB11FIP4, RAB27B, RAF1, RASEF, RASGRP3, RBM38, RBPJ, RBPMS2, RELB, RETSAT, RHOD, RHOU, RIMS3, RIPK3, RNASE1,
RNF144B, RPS6KB2, RRAD, RTN4R, SAMHD1, SAV1, SECTM1, SEL1L3, SEMA4G, SERPINA3, SERPINB1, SGK1, SGSH, SH2D4A, SHANK2, SIPA1, SKA3, SLC16A7, SLC19A1, SLC22A10, SLC22A23, SLC22A25, SLC22A9, SLC25A15, SLC25A37,
SLC26A9, SLC35E1, SLC41A1, SLC9A1, SMAD1, SMAD6, SMAGP, SMARCD1, SMARCD2, SMO, SMPDL3B, SNX33, SP100, SP110, SPATA13, SPRY1, SPTBN5, SRPK1, TANC1, TARBP2, TBC1D16, TC2N, TCEA3, TCF3, TCIRG1,
TET3, TGIF2, TJP1, TK1, TLR3, TM4SF1, TMC7, TMCO4, TMEM102, TMEM220, TMEM97, TMPRSS2, TNFRSF10A, TNFRSF10B, TNFRSF10C, TNFRSF10D, TNNI2, TP53I11, TPBG, TPD52L1, TPST2, TRABD, TRAF4, TRAF7, TRIM31,
TRIM45, TRPM4, TSKU, TST, TTC7A, UBA7, UBD, UBE2U, UGT1A6, USP54, VTN, VWA2, WDR77, WWC1, YAP1, YDJC, ZBTB16, ZBTB7B, ZFHX3, ZFP36L1, ZMIZ2, ZNF444, ZNF598, ZNF704, ZNF710,
ZYX
